Bacterial Beta-glucuronidase (Bact uidA)
Therapeutic Target Database, preclinical target

Gene: Bact uidA
Synonyms: GUS; Beta-D-glucuronoside glucuronosohydrolase
Class: Glycosyl hydrolase
EC number: EC 3.2.1.31
Function: cytosol, protein-containing complex, beta-glucuronidase activity, carbohydrate binding, identical protein binding, glucuronoside catabolic process

Drugs by highest clinical status
Preclinical: SBX-101
